nuclear fusion during mating: abnormal
Saccharomyces cerevisiae S288C, Saccharomyces Genome Database phenotype annotations

The fusion of the nuclei of two mating cells.

Genes whose perturbation gives this phenotype (9):
- FIG2 (Fig2p): null, classical genetics, reduced temperature (16°C), elongated shape of newly fused nuclei, and in zygotes with a bud nuclei frequently lie in abnormal p PMID:9456310
- JEM1 (Jem1p): reduction of function, classical genetics, Class II mutants with nuclei less than 0.5 uM apart PMID:8051211
- KAR1 (Kar1p): reduction of function, classical genetics, Class I mutants with nuclei between 2.3 - 3.6 uM PMID:8051211
- KAR2 (Hsp70 family ATPase KAR2): reduction of function, classical genetics, Class II mutants with nuclei less than 0.5 uM apart PMID:8051211
- KAR3 (Kar3p): reduction of function, classical genetics, Class I mutants with nuclei between 2.3 - 3.6 uM PMID:8051211
- KAR4 (Kar4p): reduction of function, classical genetics, Class I mutants with nuclei between 2.3 - 3.6 uM PMID:8051211
- KAR5 (Kar5p): reduction of function, classical genetics, Class II mutants with nuclei less than 0.5 uM apart PMID:8051211
- KAR9 (Kar9p): reduction of function, classical genetics, Class I mutants with nuclei between 2.3 - 3.6 uM PMID:8051211
- SEC66 (Sec63 complex subunit SEC66): reduction of function, classical genetics, Class II mutants with nuclei less than 0.5 uM apart PMID:8051211
